Organism: Homo sapiens
Source: Probes & Drugs

Targets (4):
- AMPC: biochemical pActivity 5.1
- KMT2A (lysine methyltransferase 2A): biochemical pActivity 4.9
- MAPT (microtubule associated protein tau): biochemical pActivity 6.15
- MEN1 (menin 1): biochemical pActivity 4.9

Compound: PD228030
